Derlin-1 retrotranslocation complex
Rattus norvegicus, Gene Ontology annotations

A protein complex that functions in the retrotranslocation step of ERAD (ER-associated protein degradation), and includes at its core Derlin-1 oligomers forming a retrotranslocation channel.

Identifier: GO:0036513
Synonyms: Derlin-1 complex; Derlin-1 protein dislocation complex; Derlin-1 retro-translocation complex; Derlin-1 retrotranslocon; ERAD protein dislocation complex
Parent terms: is a membrane protein complex; is a endoplasmic reticulum protein-containing complex; part of endoplasmic reticulum membrane
Aspect: cellular component
Evidence codes: IBA biological aspect of ancestor; IEA electronic annotation; ISO sequence orthology

Genes annotated directly (4):
- Amfr (autocrine motility factor receptor): part of, IEA; ISO
- Vcp (valosin-containing protein): part of, IEA; ISO
- Selenos (selenoprotein S): part of, IBA; ISO
- Syvn1 (synoviolin 1): part of, IEA; ISO

Genes annotated directly: part of, ISO (4):
- Derl1 (derlin 1)
- Hm13 (histocompatibility minor 13)
- Sel1l (SEL1L adaptor subunit of SYVN1 ubiquitin ligase)
- Rnf139 (ring finger protein 139)
